Organism: Danio rerio
Source: Alliance of Genome Resources disease annotations
Evidence codes: IEA electronic annotation

Associated genes (2):
- raf1a (Raf-1 proto-oncogene, serine/threonine kinase a): implicated via orthology, IEA based on RAF1 (Hsa)
- raf1b (Raf-1 proto-oncogene, serine/threonine kinase b): implicated via orthology, IEA based on RAF1 (Hsa)

Disease: dilated cardiomyopathy 1NN
A dilated cardiomyopathy that has material basis in mutation in the RAF1 gene on chromosome 3p25.
Identifier: DOID:0110432
Synonyms: CMD1NN
Parent terms: is a autosomal dominant disease; is a dilated cardiomyopathy
